# Delta14-sterol reductase activity

Organism: Gallus gallus
Source: Gene Ontology annotations
Aspect: molecular function
Evidence codes: IBA biological aspect of ancestor; IEA electronic annotation; ISS sequence or structural similarity

Catalysis of the reaction: NADP+ + 4,4-dimethyl-5-alpha-cholesta-8,24-dien-3-beta-ol = NADPH + H+ + 4,4-dimethyl-5-alpha-cholesta-8,14,24-trien-3-beta-ol.

Genes annotated directly (1):
- LBR (lamin B receptor): enables, IEA; IBA; ISS

Identifier: GO:0050613
Synonyms: C-14 sterol reductase activity; D14-sterol reductase activity; sterol C-14 reductase activity
Parent terms: is a oxidoreductase activity, acting on the CH-CH group of donors, NAD or NADP as acceptor
